# PIP5K1B IDG kinase ARCHS4 coexpression

Organism: Homo sapiens
Source: Enrichr library ARCHS4 IDG Coexp
Set type: genes whose expression correlates most with the named gene across public RNA-seq samples
Resource: http://amp.pharm.mssm.edu/archs4

Genes (299):
SLC51B, MUC13, SLC39A5, GCNT3, CHP2, RETNLB, AKR7A3, SLC17A4, TRPM6, ANGPT2, ELF3, KCNJ13, UGT2B17, PIGR, CES2, AQP8, PAQR8, CERS6, ANK1, NAT2, EPB41L4B, NXPE2, MYO5B, ERMAP, CALML4,
GPA33, C17orf78, SPTA1, DLGAP1, DHRS11, SLC52A3, IGHA2, SELENBP1, EPB42, CLDN3, VIL1, KLF3, ACE2, GMDS, CLRN3, SLC13A2, CA4, SLC10A2, NLRP6, PLA2G2A, RIOK3, CORO2A, LYPD8, MUC17, DUOX2,
SLC26A2, MUC2, XPNPEP2, SLC6A7, FAM117A, C1orf115, REG3A, ABO, MATR3, TJP3, ADTRP, SACK1E, CLCA1, GATA1, GALNT4, PBLD, CA1, B3GALT5, TMEM45B, MGAT3, CLCA4, OLFM4, CAPN5, CCL25, NOS2,
GNA11, ENTPD8, CLIC5, EPCAM, PPP1R14D, TMEM238L, SLC15A1, NR3C2, HNF4A, DGAT1, NEURL1B, TDP2, TRIM40, NR1H4, SLC46A3, CCL15-CCL14, CCDC68, KCNK5, GYPB, SLC23A1, C3orf85, IGHV3-74, ERN2, TMEM54, GGT6,
SLC7A9, ATP10B, ADGRG7, PPP4R4, AHCYL2, HHLA2, HSD17B11, KLF5, SPINK4, TST, CDHR5, TRIM10, AOC1, HNF4G, GPR160, PLEKHA7, SLC5A1, ITLN2, TLCD4, ISX, DPEP1, KRT20, TRIM15, SPTB, FCGBP,
RAPGEFL1, ACADS, PLD1, AGR2, TAL1, APOBEC1, JCHAIN, LRRC19, REG4, RNF186, CES5AP1, HEPH, FABP1, CDC42EP5, TM4SF20, MGAM, MYO1D, IL22RA1, ENPEP, CA2, NOX1, HTR4, GBA3, CLDN7, MUC12,
NHERF4, RBP2, ENTPD5, SI, PRAP1, FAM3D, GDA, PLB1, PRKAR2B, FUT3, DEFA6, CLDN23, PRSS8, CDH17, ZG16, CA7, SLC5A12, HPGD, UGT2A3, HKDC1, ST14, MEP1A, SERPINB9, SLC26A3, VSIG2,
MEP1B, HEMGN, APOA4, SLC44A4, SLC5A9, GIPC2, GATA6, GALNT12, SDCBP2, CEACAM5, ARHGAP26, ITPKA, DMTN, TSPO2, SULT1A4, LGALS4, GUCA2A, NR1I2, RP11-77K12.7, LRRC66, IL11RA, CDX2, SLC1A1, PRR15, MTMR11,
AKAP19, ABCG2, AMN, POF1B, OSBP2, SLC9A3, NRK, DMBT1, MYO15B, ITLN1, FABP2, CDHR2, NXPE4, SHROOM3, SULT1A2, WT1, TFF3, IHH, XK, VILL, BTNL8, MARCHF8, ATP8B1, AIFM3, MAN2A2,
GPR15LG, PRR15L, MUC3A, MYO7B, LY75, PLEKHG6, CPO, ANPEP, SOWAHA, FXYD3, TMEM253, MAOA, CYP4F12, TMPRSS2, CEACAM1, TINAG, XDH, RP11-476C8.2, MTTP, MYO1A, GUCA2B, HSD11B2, REP15, MOGAT2, BTNL3,
LRRC31, TMIGD1, ARL14, IGHV3-7, TSPAN8, ADAMDEC1, ALDOB, TM6SF2, TM9SF3, ITM2C, EPS8L3, B3GNT3, CDX1, PHGR1, NXPE1, ACE, MISP, SELENOP, PLS1, C11orf86, CES3, PTPRH, MALL, NAALADL1, MALRD1,
SULT1B1, CNNM4, CEACAM6, PKP2, MYH14, FABP6, CREB3L3, MS4A12, BCL2L15, USH1C, CASP5, CEACAM7, SLC9A2, CAPN9, SLC40A1, TRIM31, MPP1, INAVA, ST6GALNAC1, ACSL5, CGN, GBP3, GYPA, SLC6A19
